Organism: Homo sapiens
Source: Gene Ontology annotations
Aspect: biological process
Evidence codes: IBA biological aspect of ancestor; IMP mutant phenotype

Genes annotated directly (2):
- GDI2 (GDP dissociation inhibitor 2): involved in, IMP PMID:25860027
- LZTFL1 (leucine zipper transcription factor like 1): involved in, IMP (has input BBS4; has input TTC8; has input BBS9) PMID:22072986; IBA

Further genes annotated to more specific terms (3):
ARRB1 IFT27 GRK2

GO term: negative regulation of protein localization to cilium
Any process that stops, prevents or reduces the frequency, rate or extent of protein localization to cilium.
Identifier: GO:1903565
Synonyms: down regulation of protein localization to cilium; down-regulation of protein localization to cilium; downregulation of protein localization to cilium
Parent terms: is a regulation of protein localization to cilium; is a negative regulation of protein localization
Regulates: negatively regulates protein localization to cilium
Child terms with annotated genes: negative regulation of protein localization to ciliary membrane (4)
